# meiotic strand invasion involved in reciprocal meiotic recombination

Organism: Candida dubliniensis CD36
Source: Gene Ontology annotations
Aspect: biological process
Evidence codes: IEA electronic annotation

The cell cycle process in which double strand breaks are formed and repaired through a double Holliday junction intermediate resulting in meiotic recombination. Meiotic recombination is the cell cycle process in which double strand breaks are formed and repaired through a double Holliday junction intermediate.

Genes annotated directly (2):
- CD36_32900 (uncharacterized protein): acts upstream of or within, IEA
- DLH1 (recombinase): acts upstream of or within, IEA

Identifier: GO:0010774
Parent terms: is a meiotic strand invasion; part of reciprocal meiotic recombination
